Organism: Homo sapiens
Source: DisGeNET, all sources
Class: Disease or Syndrome

Score 0.3 or more (18):
MKS1, BBS10, SDCCAG8, LZTFL1, BBIP1, CEP290, ARL6, IFT27, BBS1, BBS2, BBS4, MKKS, TTC8, ALMS1, IFT172, NPHP1, CFAP418, TMEM67

Score 0.1 to 0.3 (11):
BBS7, TBC1D32, TRIM32, BBS9, BBS5, BBS12, ASTN2, TRAPPC3, PIGX, CEP19, ZDHHC24

Score below 0.1, mostly text-mined (57):
- CCDC28B (coiled-coil domain containing 28B)
- LEP (leptin)
- FLVCR2 (FLVCR choline and putative heme transporter 2)
- ERG (ETS transcription factor ERG)
- GFAP (glial fibrillary acidic protein)
- GPT (glutamic--pyruvic transaminase)
- IL18 (interleukin 18)
- INSR (insulin receptor)
- KIF2A (kinesin family member 2A)
- KIFC3 (kinesin family member C3)
- RAB8A (RAB8A, member RAS oncogene family)
- MYO7A (myosin VIIA)
- MYO9A (myosin IXA)
- NDN (necdin, MAGE family member)
- NMB (neuromedin B)
- NPY (neuropeptide Y)
- NPY2R (neuropeptide Y receptor Y2)
- TNFRSF11B (TNF receptor superfamily member 11b)
- PRKN (parkin RBR E3 ubiquitin protein ligase)
- PCM1 (pericentriolar material 1)
- PDE6B (phosphodiesterase 6B)
- PECAM1 (platelet and endothelial cell adhesion molecule 1)
- RCVRN (recoverin)
- RFX1 (regulatory factor X1)
- RHO (rhodopsin)
- SULT1A3 (sulfotransferase family 1A member 3)
- VEGFA (vascular endothelial growth factor A)
- TRPV1 (transient receptor potential cation channel subfamily V member 1)
- ADIPOQ (adiponectin, C1Q and collagen domain containing)
- FEZ1 (fasciculation and elongation protein zeta 1)
- IQCB1 (IQ motif containing B1)
- RAPGEF5 (Rap guanine nucleotide exchange factor 5)
- FEM1B (fem-1 homolog B)
- STUB1 (STIP1 homology and U-box containing protein 1)
- CEP164 (centrosomal protein 164)
- CEP131 (centrosomal protein 131)
- INVS (inversin)
- SCAPER (S-phase cyclin A associated protein in the ER)
- WDPCP (WD repeat containing planar cell polarity effector)
- PLLP (plasmolipin)
- AZIN1 (antizyme inhibitor 1)
- RTEL1 (regulator of telomere elongation helicase 1)
- RIN2 (Ras and Rab interactor 2)
- MAGEL2 (MAGE family member L2)
- INPP5E (inositol polyphosphate-5-phosphatase E)
- USP35 (ubiquitin specific peptidase 35)
- MUL1 (mitochondrial E3 ubiquitin protein ligase 1)
- IFT74 (intraflagellar transport 74)
- GLIS2 (GLIS family zinc finger 2)
- MYO3B (myosin IIIB)
- MARVELD2 (MARVEL domain containing 2)
- CBLL2 (Cbl proto-oncogene like 2)
- STOML3 (stomatin like 3)
- PEG13 (paternally expressed 13)
- SULT1A4 (sulfotransferase family 1A member 4)
- PYY3 (peptide YY 3 (pseudogene))
- SLX1A-SULT1A3 (SLX1A-SULT1A3 readthrough (NMD candidate))

Disease: Bardet-Biedl Syndrome
UMLS: C0752166
